CORVET complex
Candida albicans SC5314, Gene Ontology annotations

A multimeric protein complex that acts as an endosomal tethering complex (CORVET = class C core vacuole/endosome tethering) by cooperating with Rab GTPases to capture endosomal vesicles and trap them prior to the action of SNAREs; the complex is involved in endo-lysosomal biogenesis and required for transport between endosome and vacuole. The Saccharomyces cerevisiae complex contains Vps8p, Vps3p, Pep5p, Vps16p, Pep3p, and Vps33p.

Identifier: GO:0033263
Parent terms: is a vesicle tethering complex; part of endosome
Aspect: cellular component
Evidence codes: IBA biological aspect of ancestor

Genes annotated directly (3):
- VPS33 (tethering complex ATP-binding subunit): part of, IBA
- VPS8 (CORVET complex membrane-binding subunit): part of, IBA
- VPS3: part of, IBA
